autosomal dominant hypocalcemia
Mus musculus, Rat Genome Database disease ontology annotations

A metal metabolism disorder characterized by autosomal dominant inheritance of variable degrees of hypocalcemia with normal to low levels of parathyroid hormone.

Identifier: DOID:0090109
Synonyms: HYPOC
Parent terms: is a autosomal dominant disease; is a metal metabolism disorder; is a Hypocalcemia
Child terms with annotated genes: Kenny-Caffey syndrome type 2 (2); autosomal dominant hypocalcemia 1 (1); autosomal dominant hypocalcemia 2 (1)
Evidence codes: IAGP association of genotype and phenotype; IMP mutant phenotype; ISO sequence orthology

Genes annotated directly (5):
- Casr (calcium-sensing receptor): IAGP PMID:15347804; ISO from ClinVar PMID:10935495; ISO PMID:20501971; 2 more
- Pth (parathyroid hormone): ISO PMID:22581996
- Bglap (bone gamma carboxyglutamate protein): ISO PMID:2106357
- Cyp27b1 (cytochrome P450, family 27, subfamily b, polypeptide 1): IMP PMID:11416220
- Amelx (amelogenin, X-linked): ISO PMID:15721149

Further genes annotated to more specific terms (3):
- Fam111a (family with sequence similarity 111, member A)
- Tbce (tubulin-specific chaperone E)
- Gna11 (guanine nucleotide binding protein, alpha 11)
